RNA polymerase II CTD heptapeptide repeat T4 phosphatase activity
Schizosaccharomyces pombe, Gene Ontology annotations

Catalysis of the reaction: RNA polymerase II large subunit CTD heptapeptide repeat--phospho-L-threonine (consensus YSPTSPS)(position 4) + H2O = RNA polymerase II large subunit + phosphate.

Identifier: GO:0180005
Synonyms: RNA polymerase II C-terminal domain T4 phosphatase activity
Parent terms: is a RNA polymerase II CTD heptapeptide repeat phosphatase activity
Aspect: molecular function
Evidence codes: EXP inferred from experiment

Genes annotated directly (1):
- dis2 (type 1 serine/threonine-protein phosphatase catalytic subunit Dis2): enables, EXP (has input rpb1; part of positive regulation of termination of RNA polymerase II transcription) PMID:30282034
